positive regulation of cardiac endothelial to mesenchymal transition
Homo sapiens, Gene Ontology annotations

Any process that activates or increases the frequency, rate or extent of cardiac endothelial to mesenchymal trnasition.

Identifier: GO:0062000
Parent terms: is a positive regulation of cell differentiation; is a positive regulation of multicellular organismal process; is a regulation of cardiac endothelial to mesenchymal transition
Regulates: positively regulates cardiac endothelial to mesenchymal transition
Aspect: biological process
Evidence codes: IDA direct assay; IEA electronic annotation; ISS sequence or structural similarity

Genes annotated directly (2):
- GATA5 (GATA binding protein 5): involved in, ISS (part of aortic valve morphogenesis; occurs in embryo; occurs in outflow tract; part of aortic valve morphogenesis; occurs in embryo); IEA
- MIR342 (microRNA 342): involved in, IDA PMID:26857067
